Organism: Homo sapiens
Source: Harmonizome dataset GO Biological Process Annotations 2025
Set type: biological process
Association: gene-biological process associations from curated gene annotations
Measurement: association by literature curation

Genes (8):
C5, CD200, CD200R1, DDTL, EMILIN1, S100A9, SLAMF8, STAP1

Set: negative regulation of macrophage migration
Link: http://amigo.geneontology.org/amigo/term/GO:1905522
